# Common acute lymphoblastic leukemia

Organism: Homo sapiens
Source: DisGeNET, all sources
Class: Neoplastic Process

Score 0.1 to 0.3 (1):
- MME (membrane metalloendopeptidase)

Score below 0.1, mostly text-mined (42):
RUNX1 CD19 ETV6 HLA-DPB1 MS4A1 HSPB1 HSPB2 KMT2A PBX1 HSPB3 KRT20 ABL1 B2M BCL2 BCR DDR1 CD9 CD34 CD38 FGF2 HLA-C HLA-DQA1 HLA-DQB1 IL10 KNG1
PSMB6 SNAP25 TCF3 TRBV20OR9-2 TFRC TLE1 VPREB1 YY1 HERPUD1 TMED2 TPPP CHP1 DLL1 DDX41 NRSN1 CD24 H3P19

UMLS: C0349637
